Relations of Homo sapiens RNY3 in curated interaction databases, through Pathway Commons

RNY3 interacts with CALR (BioGRID) [PMID 8666824]; RO60 (BioGRID) [PMID 8666824].